protein import into nucleus
Homo sapiens, Gene Ontology annotations

The directed movement of a protein from the cytoplasm to the nucleus.

Identifier: GO:0006606
Synonyms: establishment of protein localization to nucleus; protein import into cell nucleus; protein nucleus import; protein transport from cytoplasm to nucleus
Parent terms: is a intracellular protein transport; is a protein localization to nucleus; is a import into nucleus; is a establishment of protein localization to organelle
Child terms with annotated genes: NLS-bearing protein import into nucleus (19); ribosomal protein import into nucleus (3)
Aspect: biological process
Evidence codes: IBA biological aspect of ancestor; IDA direct assay; IEA electronic annotation; IGI genetic interaction; IMP mutant phenotype; ISS sequence or structural similarity; NAS non-traceable author statement; TAS traceable author statement

Genes annotated directly (46):
- ADAR (adenosine deaminase RNA specific): involved in, IDA PMID:19124606
- AKIRIN2 (akirin 2): involved in, IDA PMID:34711951
- APPL1 (adaptor protein, phosphotyrosine interacting with PH domain and leucine zipper 1): involved in, IDA PMID:26583432; IEA
- APPL2 (adaptor protein, phosphotyrosine interacting with PH domain and leucine zipper 2): involved in, IDA PMID:26583432; IEA
- ASF1A (anti-silencing function 1A histone chaperone): involved in, NAS PMID:29408485
- ASF1B (anti-silencing function 1B histone chaperone): involved in, NAS PMID:29408485
- BCL3 (BCL3 transcription coactivator): involved in, IDA PMID:8196632
- E2F3 (E2F transcription factor 3): involved in, IDA (has input TFDP3; has input TFDP1) PMID:17062573
- EIF4ENIF1 (eukaryotic translation initiation factor 4E nuclear import factor 1): involved in, IDA PMID:28216671
- GCKR (glucokinase regulator): involved in, ISS
- GPN1 (GPN-loop GTPase 1): involved in, IDA (has input RNA polymerase II, core complex) PMID:20855544; IDA PMID:21768307
- GPN3 (GPN-loop GTPase 3): involved in, IDA PMID:21768307
- HEATR3 (HEAT repeat containing 3): involved in, IMP PMID:35213692; IBA
- HIKESHI (heat shock protein nuclear import factor hikeshi): involved in, IDA PMID:22541429; IBA
- IPO13 (importin 13): acts upstream of or within, IDA PMID:15964792 | involved in, IBA; IEA
- IPO4 (importin 4): involved in, IDA PMID:11823430; IDA PMID:16207705; IDA PMID:17682055; NAS PMID:29408485; 3 more
- IPO5 (importin 5): involved in, IDA (part of cytoplasmic pattern recognition receptor signaling pathway; has input IRF3) PMID:31340999; IDA PMID:31340999; IEA; IBA
- IPO7 (importin 7): involved in, TAS PMID:9214382; IBA
- IPO9 (importin 9): involved in, IDA PMID:11823430; IDA PMID:30855230; IDA PMID:34711951; IBA; 1 more
- KPNA2 (karyopherin subunit alpha 2): involved in, IDA PMID:32290222; IEA
- KPNA4 (karyopherin subunit alpha 4): involved in, IDA PMID:20818336; IEA
- KPNB1 (karyopherin subunit beta 1): acts upstream of or within, IDA PMID:15964792 | involved in, IMP PMID:17209048; IDA PMID:20818336; IDA PMID:7615630; IEA; 1 more
- MMP12 (matrix metallopeptidase 12): involved in, IMP PMID:24784232; IEA
- NPM1 (nucleophosmin 1): involved in, IDA (part of macrophage differentiation) PMID:38231884
- NUP188 (nucleoporin 188): involved in, IMP PMID:32275884; IBA
- NUP98 (nucleoporin 98 and 96 precursor): involved in, IBA; IEA
- NUTF2 (nuclear transport factor 2): involved in, IDA PMID:10679025; IDA PMID:7744965; IBA; IEA
- PHB2 (prohibitin 2): involved in, IDA PMID:17008324
- PPP1R10 (protein phosphatase 1 regulatory subunit 10): involved in, TAS PMID:9461602
- PRICKLE1 (prickle planar cell polarity protein 1): involved in, IMP PMID:14645515; IMP PMID:16417580; IDA PMID:21199191; IBA
- PTTG1IP (PTTG1 interacting protein): involved in, IDA PMID:10781616; IBA
- RAN (RAN, member RAS oncogene family): involved in, IMP PMID:17209048; IMP PMID:8636225; IDA PMID:9822603; IBA
- RANBP17 (RAN binding protein 17): involved in, NAS PMID:11024021
- RANBP6 (RAN binding protein 6): involved in, IEA; IBA
- RPAIN (RPA interacting protein): acts upstream of or within, IDA PMID:16135809 | involved in, IBA
- SIRT6 (sirtuin 6): involved in, IDA PMID:20117128; IMP PMID:20117128
- STAT3 (signal transducer and activator of transcription 3): involved in, IDA PMID:18234692
- STK3 (serine/threonine kinase 3): involved in, IGI with STK4 (has input FOXO3; happens during cellular response to oxidative stress) PMID:16751106; IEA
- STK4 (serine/threonine kinase 4): involved in, IDA (has input FOXO3; happens during cellular response to oxidative stress) PMID:16751106; IGI with STK3 (has input FOXO3; happens during cellular response to oxidative stress) PMID:16751106; IEA
- SYK (spleen associated tyrosine kinase): acts upstream of or within, IMP PMID:23071339
- TERT (telomerase reverse transcriptase): involved in, IMP PMID:25999477
- TNPO1 (transportin 1): involved in, IDA PMID:9144189; IEA; IBA
- TNPO2 (transportin 2): involved in, IEA; IBA
- TNPO3 (transportin 3): involved in, IDA PMID:12628928; IDA PMID:24449914; IDA PMID:30916345; IDA PMID:31465518; 2 more
- TPR (translocated promoter region, nuclear basket protein): involved in, IMP PMID:18794356; TAS PMID:7798308
- TSC2 (TSC complex subunit 2): involved in, ISS

Genes annotated directly: involved in, IBA (23):
- NUP62 (nucleoporin 62)
- POM121 (POM121 transmembrane nucleoporin)
- FAM53B (family with sequence similarity 53 member B)
- SEC13 (SEC13 homolog, nuclear pore and COPII component)
- SPRN (shadow of prion protein)
- POM121L2 (POM121 transmembrane nucleoporin like 2)
- NPAP1 (nuclear pore associated protein 1)
- FAM53C (family with sequence similarity 53 member C)
- IPO8 (importin 8)
- IPO11 (importin 11)
- NUP88 (nucleoporin 88)
- POM121B (POM121 transmembrane nucleoporin B (pseudogene))
- NUP133 (nucleoporin 133)
- POM121C (POM121 transmembrane nucleoporin C)
- NUP214 (nucleoporin 214)
- NUP50 (nucleoporin 50)
- FAM53A (family with sequence similarity 53 member A)
- NUP153 (nucleoporin 153)
- NUP93 (nucleoporin 93)
- NUP107 (nucleoporin 107)
- NUP155 (nucleoporin 155)
- NUP160 (nucleoporin 160)
- NUP85 (nucleoporin 85)

Genes annotated directly: involved in, IEA (14):
- ATF2 (activating transcription factor 2)
- CFL1 (cofilin 1)
- ELAVL1 (ELAV like RNA binding protein 1)
- IL33 (interleukin 33)
- KPNA1 (karyopherin subunit alpha 1)
- KPNA3 (karyopherin subunit alpha 3)
- KPNA5 (karyopherin subunit alpha 5)
- KPNA6 (karyopherin subunit alpha 6)
- KPNA7 (karyopherin subunit alpha 7)
- NOTCH1 (notch receptor 1)
- SNUPN (snurportin 1)
- SQSTM1 (sequestosome 1)
- TMCO6 (transmembrane and coiled-coil domains 6)
- TRAF3IP2 (TRAF3 interacting protein 2)

Shown not to apply (1):
- TPR : involved in, IMP PMID:11952838; IDA PMID:9864356

Complexes and other annotated entities (3):
- Cytosolic ASF1A-IPO4 histone H3-H4 chaperone-importin complex: involved in, NAS PMID:29408485
- Cytosolic ASF1B-IPO4 histone H3-H4 chaperone-importin complex: involved in, NAS PMID:29408485
- Importin complex, KPNA4 variant: involved in, IDA PMID:20818336

Further genes annotated to more specific terms (11):
CBLB NUP35 NUP54 RANBP2 RGPD1 RGPD2 RGPD3 RGPD4 RGPD5 RGPD8 RPL23
